Gene list: RNA export from nucleus (GO:0006405)
Species: Caenorhabditis elegans
Database: WormEnrichr library GO Biological Process GeneRIF Predicted zscore
Set type: genes predicted for the term from their co-expression with genes already linked to it

Genes (200):
ama-1 ani-1 apc-1 apc-17 apr-1 arid-1 aspm-1 athp-1 athp-2 atm-1 attf-3 B0511.12 bltp-2 brf-1 C32D5.10 C49F5.6 C50B6.3 C50F2.2 capg-1 ced-3 ced-9 cip-2A citk-1 citk-2 clk-2
cmtr-1 cnk-1 crml-1 cyk-4 D1044.6 dcap-2 dgk-4 dna-2 dock-11 dog-1 dpy-28 dsh-2 efl-1 emb-5 ergo-1 evl-14 F12F6.1 F23D12.2 F26G1.1 F33E11.3 F41H10.3 F54B3.1 F56C9.10 gex-3 gld-3
gld-4 glp-1 gon-4 gsox-1 hat-1 hcf-1 hcp-1 hcp-6 him-1 him-17 hira-1 hmp-2 hrde-1 hrpu-1 hsr-9 icp-1 ifet-1 imb-2 inpp-4B isw-1 jmjd-2 K12D12.5 kin-4 klp-19 lat-1
lem-4 let-363 let-711 let-765 lex-1 lin-13 lin-36 lin-5 M106.2 maco-1 mcd-1 mcm-2 mcm-3 mcm-4 mcm-7 mel-28 mep-1 mes-4 met-2 mip-2 mrck-1 mre-11 msh-6 mtm-3 mut-7
nasp-2 nefr-1 nfi-1 nmy-2 nos-1 npp-10 npp-14 npp-15 npp-21 npp-3 npp-6 npp-7 npp-8 orc-1 par-3 par-4 pfs-2 phf-10 pig-1 plk-1 pold-1 pole-1 ppm-1.D pqe-1 pqn-20
pqn-59 pqn-87 prp-8 R10E4.11 rcor-1 rga-3 rga-4 rgr-1 rict-1 rif-1.1 rig-4 rnr-1 rod-1 sas-1 scc-1 scc-2 scc-3 sep-1 sftb-1 sin-3 sinh-1 smc-3 smc-4 smc-6 smgl-2
snpc-4 snrp-200 sop-3 spr-5 spt-16 spt-5 srgp-1 ssl-1 sumv-1 sup-17 sur-2 swsn-2.2 swsn-7 T16G12.6 T24B8.7 taf-6.2 tam-1 tbcd-1 tbck-1 tim-1 tlk-1 tmem-131 top-2 trcs-2 trr-1
tsct-2 uba-2 ubq-1 ubr-5 ulp-2 unc-40 unc-71 vab-1 W04A8.6 wago-1 wee-1.3 wnk-1 wve-1 xpo-1 Y119C1A.1 Y24F12A.1 Y48G1C.8 Y50D7A.8 Y53F4B.9 Y77E11A.7 zen-4 ZK688.5 ztf-20 zyg-12 zyg-9
